BAK complex
Homo sapiens, Enrichr library Jensen COMPARTMENTS

Set type: proteins located in a subcellular compartment
Resource: http://compartments.jensenlab.org/

Genes (206):
AKT1, ALKBH3, ALOX15, ANKRD26, ANXA5, APAF1, ATF4, ATF6, ATG5, ATG7, ATM, BAG1, BAK1, BAX, BBC3, BCAP31, BCL2, BCL2A1, BCL2L1, BCL2L10, BCL2L11, BCL2L15, BCL2L2, BCL2L2-PABPN1, BECN1,
BID, BIK, BIRC2, BIRC3, BMF, BMX, BNIP1, BNIP3, BNIP3L, BOK, CAGE1, CALR, CASP1, CASP10, CASP12, CASP2, CASP3, CASP4, CASP6, CASP7, CASP8, CASP9, CBX8, CCNB1, CCND1,
CCND2, CCND3, CD34, CD4, CD8A, CDC25A, CDC25C, CDIP1, CDK1, CDK2, CDK4, CDK6, CDKN1A, CDKN1B, CDKN2A, CFLAR, CHEK1, CLU, COA8, CSDC2, CTSS, CXCL8, CYCS, DAD1, DDIT3,
DFFA, DFFB, DIABLO, DNM1L, DNTT, DOCK6, DRC5, DSCAM-AS1, DYRK1B, EGFR, EIF2S1, ENDOG, ERN1, ESR1, FADD, FAS, FASLG, FIS1, FLT3, FNTB, FOXO3, FTH1, GPR15, GPS2, GZMB,
H1-2, HNRNPA0, HPN, HRAS, HRK, HSA-MIR-125B-5P, HSA-MIR-128-3P, HSA-MIR-338-5P, HSP90B1, HSPA4, HSPA5, HTRA2, IFNA1, IFNB1, IFNG, IFT43, IGF1, IL10, IL15, IL1B, IL24, IL3, IL6, IL7, ITGA2,
JUN, KCNA3, KRAS, LACRT, LCK, MAP2K1, MAP2K7, MAP3K5, MAPK3, MAPK8, MCL1, MDM2, MFN1, MFN2, MIR7-3HG, MLKL, MMP9, MT1E, MTCH1, MTCH2, MTOR, MTX2, MUC5AC, MYC, NFKBIA,
PARP1, PDZD2, PIDD1, PIM3, PLEKHB1, PMAIP1, POU2F3, PPIF, PPP1R15A, PTGS2, PTPRC, RIPK1, RIPK3, RNF112, RNF34, RNGTT, RPS10, RTL10, SIPA1L1, SKP2, SLC6A15, SOD2, SPINT2, STAT3, STPG1,
STYXL1, TFDP2, TGFB1, TMBIM6, TNF, TNFRSF10A, TNFRSF10B, TNFRSF10C, TNFRSF1A, TNFSF10, TOMM20, TOMM22, TOP1, TP53, TRADD, TSPYL5, TYMS, UBE3A, VDAC1, VDAC2, VDAC3, VEGFA, VRK3, WT1, XBP1,
XIAP, ZNF148, ZNF354A, ZNF443, ZNF689, ZNF76
